negative regulation of membrane potential (GO:0045837)
Mus musculus, miEAA, GO Annotations indirect mature

microRNAs (26):
mmu-miR-210-5p, mmu-miR-124-3p, mmu-miR-466m-5p, mmu-miR-143-3p, mmu-miR-181b-5p, mmu-miR-466f-5p, mmu-miR-670-5p, mmu-miR-466f, mmu-miR-223-3p, mmu-miR-466i-5p, mmu-miR-466k, mmu-miR-466q, mmu-let-7i-5p, mmu-miR-146a-5p, mmu-miR-410-5p, mmu-miR-351-5p, mmu-miR-125a-5p, mmu-miR-466n-5p, mmu-miR-98-5p, mmu-miR-125b-5p, mmu-miR-221-3p, mmu-miR-466h-5p, mmu-miR-142a-3p, mmu-miR-466d-5p, mmu-miR-669m-5p,
mmu-miR-466j
